MP:0002237 abnormal nasal cavity morphology
Mus musculus, Enrichr library MGI Mammalian Phenotype 2017

Set type: genes associated with a phenotype

Genes (17):
- Aldh1a3 (aldehyde dehydrogenase family 1, subfamily A3)
- Ccno (cyclin O)
- Col2a1 (collagen, type II, alpha 1)
- Dhcr7 (7-dehydrocholesterol reductase)
- E2f4 (E2F transcription factor 4)
- Eda (ectodysplasin-A)
- Gli3 (GLI-Kruppel family member GLI3)
- Hesx1 (homeobox gene expressed in ES cells)
- Hhat (hedgehog acyltransferase)
- Otx2 (orthodenticle homeobox 2)
- Pax6 (paired box 6)
- Rpl38 (ribosomal protein L38)
- Sfn (stratifin)
- Six1 (sine oculis-related homeobox 1)
- Tcof1 (treacle ribosome biogenesis factor 1)
- Zeb1 (zinc finger E-box binding homeobox 1)
- Zfp423 (zinc finger protein 423)
